negative regulation of blood vessel endothelial cell migration (GO:0043537)
Rattus norvegicus, miEAA, GO Annotations indirect mature

microRNAs (5):
- rno-miR-1-3p
- rno-miR-132-3p
- rno-miR-141-3p
- rno-miR-27a-5p
- rno-miR-499-5p
